GO term: pharyngeal arch artery morphogenesis
Species: Mus musculus
Database: Gene Ontology annotations
Description: The process in which the anatomical structures of a pharyngeal arch artery is generated and organized. The pharyngeal arch arteries are a series of six paired embryological vascular structures, the development of which give rise to several major arteries, such as the stapedial artery, the middle meningeal artery, the internal carotid artery and the pulmonary artery.
Identifier: GO:0061626
Parent terms: is a artery morphogenesis; part of pharyngeal system development
Aspect: biological process
Evidence codes: IGI genetic interaction; IMP mutant phenotype

Genes annotated directly (13):
- Nog (noggin): involved in, IMP PMID:17218603
- Edn1 (endothelin 1): involved in, IMP PMID:23933587
- Bmpr1a (bone morphogenetic protein receptor, type 1A): involved in, IMP PMID:15073157
- Adgrf4 (adhesion G protein-coupled receptor F4): acts upstream of or within, IGI with Adgrf5 PMID:28806758
- Smarca4 (SWI/SNF related, matrix associated, actin dependent regulator of chromatin, subfamily a, member 4): acts upstream of or within, IMP PMID:23319608
- Megf8 (multiple EGF-like-domains 8): acts upstream of or within, IMP PMID:32203821
- Folr1 (folate receptor alpha): involved in, IMP (occurs in embryo stage) PMID:17286298
- Bmpr2 (bone morphogenetic protein receptor type 2): involved in, IMP PMID:12441304
- Tgfb2 (transforming growth factor, beta 2): involved in, IMP PMID:11390347
- Bmp4 (bone morphogenetic protein 4): involved in, IMP PMID:15070745
- Adgrf5 (adhesion G protein-coupled receptor F5): acts upstream of or within, IGI with Adgrf4 PMID:28806758
- Hes1 (hes family bHLH transcription factor 1): involved in, IMP PMID:20122914
- Ednra (endothelin receptor type A): involved in, IMP PMID:23933587; IMP (part of embryonic heart tube development) PMID:31219639

Shown not to apply (1):
- Bmpr2 : involved in, IMP PMID:19409885
